dendrite extension (GO:0097484)
Mus musculus, miEAA, GO Annotations indirect mature

microRNAs (35):
mmu-miR-1969 mmu-miR-181a-5p mmu-miR-3067-5p mmu-miR-124-3p mmu-miR-30a-5p mmu-miR-105 mmu-miR-34a-5p mmu-miR-381-3p mmu-let-7d-5p mmu-miR-590-5p mmu-miR-34b-5p mmu-miR-129-5p mmu-miR-206-3p mmu-miR-1249-3p mmu-miR-1a-3p mmu-miR-21a-5p mmu-miR-452-5p mmu-miR-5125 mmu-miR-208a-3p mmu-miR-340-5p mmu-miR-1952 mmu-miR-7b-5p mmu-miR-5101 mmu-miR-495-3p mmu-miR-5104
mmu-miR-3471 mmu-miR-3110-5p mmu-miR-30d-5p mmu-miR-3572-3p mmu-miR-466q mmu-miR-291b-3p mmu-miR-208b-3p mmu-miR-694 mmu-miR-499-5p mmu-miR-3087-3p
